# ZNF668 (zinc finger protein 668)

Organism: Homo sapiens
Source: DoRothEA, low-confidence levels D and E
Confidence scale: A (highest, curated) to E (lowest, predicted from motifs or co-expression)

Confidence E, positive mode of regulation (512):
HSPBP1, MARK2, POLR3H, SIRT6, CCDC134, LRFN3, PSMC4, NELFB, DOHH, ZFAND5, BAP1, USP5, CHST12, APEX2, SLC25A19, SNAPC2, DHX37, ENTREP3, MON1A, MED19, NDUFS8, CENPB, NLRX1, C12orf43, LASP1,
RABEP2, AP2A1, NCLN, TWF2, LLGL1, MAP1S, DPP3, FIBP, IRF2BP1, RBM42, TMED3, LIMK1, C6orf47, SCAMP2, VAC14, UROD, PPP6R1, ABCB8, ESYT1, PCNX3, AKT1S1, ITGA3, PUSL1, GOLGA3, CD276,
COPG1, TCOF1, CCAR2, NME6, CCDC97, WDR5, SLC25A11, POLR2G, FIZ1, PSMB6, PTPMT1, DHX30, PLBD2, NCDN, NF2, TOE1, CDK5, PSMD1, PSMB5, HCFC1, TIMM22, MOB3A, RPTOR, PEPD, SPRYD3,
PIP5K1C, WRNIP1, LAMTOR2, PRMT2IP, KCTD21, COPE, PORCN, FAM222B, SMG9, SNF8, TXLNG, PLCB3, TOR1B, SFXN5, ST3GAL2, VMA12, CTSZ, CBR1, YIPF2, AMACR, PPP1CA, ELP6, ZNF576, DCPS, LOXL1,
TP53RK, TBL3, PSMA4, MCRS1, CORO1B, CSTF2, SENP3, TIMM50, LMNB2, EXOSC4, IQCE, INKA1, ADRM1, RPUSD1, UFSP1, MRPS17, NABP2, CCDC142, LRRC47, NSUN5, RCC1L, UBE2J2, MCAT, NUDT22, CHMP1A,
B3GALT6, SCML1, PSEN2, CDC123, TSR3, ANKRD52, DPP9, SF3B4, DOK4, CCM2, ARMC7, GLB1, MRPS12, MTX1, CHMP7, ZDHHC24, DOLPP1, SSNA1, ZNF786, PCNA, GPAA1, SLC38A12, PLOD3, CTDP1, PGAP6,
ALG12, TOR2A, PRR12, COA7, PPP5C, TXLNA, HMBS, COG2, HTT, RNF220, SLC35A4, SLC27A4, ALG3, SCRIB, RNF121, CYREN, ZNF469, ALDH16A1, DNAJC11, ABCD1, POLR2E, UBL4A, ACTL10, GIPC1, THOC6,
AP3D1, TRIM35, SCAMP4, NUDT1, AP1B1, DTYMK, SMARCA4, PLEC, P3H4, MPG, NME2, ACOT7, IP6K1, TIPE1, MICALL1, BRF2, HECTD3, SCYL1, THAP11, EHMT1, CCDC102A, CLPTM1, SLC52A2, EMC8, GET3,
ZC3H7B, COPS7A, MRPS11, ANKRD13B, HGH1, FTSJ3, TRIM47, KIAA0930, MUL1, ADPRS, ARHGEF18, HPS6, KCTD5, DCTN5, POP4, HPS1, DDX49, NOC2L, TBC1D9B, FZD2, AP1M1, TMEM223, DAG1, FAM86C1P, C2CD2L,
TMEM39B, G6PC3, BLOC1S3, FUCA2, PPP1R9B, LSM4, ZBTB7A, TMEM129, RER1, OGDH, TRADD, AHNAK2, CFL1, RHBDD3, APEH, EVI5L, CDK2AP1, GRWD1, ZBTB45, RAB8A, PDXP, CUEDC1, CCNQ, DUSP14, SMPD1,
WIZ, MCOLN1, SDF4, B4GALT2, E2F4, GRN, MRPS34, ZNF526, PSMD2, EIF6, GPC1, SCAF1, WDR46, COPS6, G6PD, ERI3, TCF3, RABIF, BCL9L, DDA1, SURF6, LRWD1, GORASP2, AP5S1, ZC3H4,
SLC35E4, SZRD1, PITPNM1, JMJD8, EXO5, BRPF1, TRPV2, STIP1, UQCC3, MAN2B1, AURKAIP1, SPHK2, TUBG1, FAM174C, ALKBH4, COLGALT1, SLC4A2, FAM32A, TPD52L2, CCDC51, ZNF689, URM1, GPR137, FBXW9, SNRPC,
SH2D4A, ZNF696, SMG5, TSSC4, TMEM127, TFPT, ARPC1B, CAPN1, SLX9, CUEDC2, IPO13, KIAA2013, SLC4A1AP, LRFN4, ASB6, ZDHHC12, KLHL25, METTL13, PKM, EIF4E2, ALG1, PLA2G15, PRRC2A, REXO1, RNH1,
SLC39A13, TIGD5, MED22, EMC10, ZNF219, MPDU1, GLRX3, GEMIN7, S100A6, SLC38A10, NDUFS6, BRAT1, PHETA1, ATP13A2, UBTF, PRCC, CDCA4, GALK1, FBXL19, ARMC6, CCDC124, ERC1, TMEM115, UBE2L3, DNAAF5,
ACTR1A, SLC38A7, MRM2, TBCB, DCLRE1B, PGAM1, AP2M1, RUNDC1, ZMAT5, FBXW5, ZNF646, SNX17, RIOX1, WRAP53, PSMD3, C19orf47, RNF26, ISOC2, FADD, INTS15, ZNF710, SNX11, NACC1, YIF1B, TRAF7,
ATXN7L3, PAQR4, MRPL58, ATIC, ARMC5, PFN1, SLC35B2, PUF60, CLPP, PLIN3, SRCAP, MSRB1, STOML1, GPX1, SEPTIN9, DBN1, SMARCB1, GPS1, MED16, ELP5, MRPS23, AKNAD1, SETD1A, TUBA1A, PNPLA6,
XXYLT1, EMC6, GPKOW, NIF3L1, CARM1, PHF23, CCDC137, ATG9A, DMAC2, FARSA, SLC35B4, TBC1D10B, TM9SF1, RAVER1, NUTF2, IRAK1, SLC35C1, MBD3, CTNS, ORAI1, GAS2L1, NOSIP, GRB2, EHD1, ZNF71,
POGLUT2, POLD1, SHKBP1, DNMT1, TMEM203, PHETA2, SCAP, ATP6V0D1, SAC3D1, CKAP4, YKT6, RITA1, CPTP, ZNF48, SLC12A9, TIMM29, EEF2KMT, BAD, KIAA0513, TRAPPC14, ZNF408, RAB35, VPS18, TRAPPC1, ZFP64,
GPRC5A, GNPDA1, TRUB2, SCAMP3, KCTD11, ITGB5, NT5DC2, NKIRAS2, DNM2, SLC61A1, POP7, SNPH, VCP, KEAP1, COMMD5, THAP1, C1orf216, ELAC2, ZNHIT2, B9D2, ICMT, MAD1L1, NRBP1, RGS19, PSMG3,
ZNF574, RIC8A, PTPA, VOPP1, SLC39A3, MAZ, INTS5, MFSD12, LYL1, ZNF628, SPSB2, ADGRE5, PSMD9, TAOK2, SNX12, BRMS1, OPA3, TADA3, CNP, CTDNEP1, MTG2, COASY, PGP, NUP62, MAP7D1,
CHST14, NMT1, IPO9, RRP36, LMNA, ELOVL1, TMEM250, TTC7A, RPS6KA4, CGREF1, SLC10A3, CYB561A3
